Disease: mitochondrial complex I deficiency, nuclear type 12
Species: Homo sapiens
Database: GenCC gene-disease validity submissions
Identifier: MONDO:0026720

Genes (1):
- NDUFA1 (NADH:ubiquinone oxidoreductase subunit A1): moderate (autosomal recessive, Ambry Genetics); strong (x-linked, Labcorp Genetics (formerly Invitae)) PMID:15293270 PMID:17262856; definitive (x-linked, G2P); strong (x-linked, PanelApp Australia) PMID:17262856 PMID:19185523
